microRNA set: positive regulation of protein kinase B signaling (GO:0051897)
Species: Mus musculus
Database: miEAA, GO Annotations indirect mature

microRNAs (240):
mmu-let-7a-5p, mmu-let-7b-5p, mmu-let-7c-5p, mmu-let-7e-5p, mmu-let-7i-5p, mmu-miR-105, mmu-miR-106a-5p, mmu-miR-106b-5p, mmu-miR-10a-5p, mmu-miR-10b-5p, mmu-miR-1187, mmu-miR-1188-5p, mmu-miR-1192, mmu-miR-1194, mmu-miR-1195, mmu-miR-1198-5p, mmu-miR-1199-5p, mmu-miR-122-5p, mmu-miR-1224-5p, mmu-miR-124-3p, mmu-miR-125b-2-3p, mmu-miR-125b-5p, mmu-miR-126a-3p, mmu-miR-128-3p, mmu-miR-129-1-3p,
mmu-miR-129-2-3p, mmu-miR-129-5p, mmu-miR-1298-5p, mmu-miR-130b-3p, mmu-miR-132-3p, mmu-miR-133a-3p, mmu-miR-136-5p, mmu-miR-139-5p, mmu-miR-140-5p, mmu-miR-141-3p, mmu-miR-142a-3p, mmu-miR-142a-5p, mmu-miR-143-3p, mmu-miR-146a-5p, mmu-miR-149-5p, mmu-miR-150-5p, mmu-miR-155-5p, mmu-miR-15a-5p, mmu-miR-16-5p, mmu-miR-17-3p, mmu-miR-17-5p, mmu-miR-181a-5p, mmu-miR-181b-5p, mmu-miR-182-3p, mmu-miR-188-5p,
mmu-miR-1894-5p, mmu-miR-1896, mmu-miR-1897-5p, mmu-miR-18a-5p, mmu-miR-1905, mmu-miR-1906, mmu-miR-190a-5p, mmu-miR-1912-3p, mmu-miR-1930-5p, mmu-miR-194-5p, mmu-miR-1948-3p, mmu-miR-1950, mmu-miR-1954, mmu-miR-1964-5p, mmu-miR-1968-5p, mmu-miR-1971, mmu-miR-1981-5p, mmu-miR-19a-3p, mmu-miR-19b-3p, mmu-miR-1a-3p, mmu-miR-1b-5p, mmu-miR-200a-3p, mmu-miR-204-5p, mmu-miR-20a-5p, mmu-miR-20b-5p,
mmu-miR-210-3p, mmu-miR-211-5p, mmu-miR-212-3p, mmu-miR-212-5p, mmu-miR-219a-5p, mmu-miR-21a-5p, mmu-miR-223-3p, mmu-miR-224-5p, mmu-miR-23b-3p, mmu-miR-24-3p, mmu-miR-26a-5p, mmu-miR-27a-3p, mmu-miR-27b-3p, mmu-miR-291a-3p, mmu-miR-294-3p, mmu-miR-295-3p, mmu-miR-296-3p, mmu-miR-297a-5p, mmu-miR-297b-3p, mmu-miR-297b-5p, mmu-miR-297c-5p, mmu-miR-298-5p, mmu-miR-29a-3p, mmu-miR-29b-2-5p, mmu-miR-29b-3p,
mmu-miR-301b-3p, mmu-miR-302a-3p, mmu-miR-302b-3p, mmu-miR-302d-3p, mmu-miR-3064-5p, mmu-miR-3065-5p, mmu-miR-3074-5p, mmu-miR-3082-5p, mmu-miR-3084-3p, mmu-miR-3085-3p, mmu-miR-3087-3p, mmu-miR-3088-3p, mmu-miR-3089-5p, mmu-miR-3090-5p, mmu-miR-3094-5p, mmu-miR-30a-5p, mmu-miR-30b-5p, mmu-miR-30c-5p, mmu-miR-30d-5p, mmu-miR-30e-5p, mmu-miR-3102-5p, mmu-miR-3106-5p, mmu-miR-3110-5p, mmu-miR-324-3p, mmu-miR-329-3p,
mmu-miR-331-5p, mmu-miR-337-3p, mmu-miR-339-5p, mmu-miR-340-5p, mmu-miR-343, mmu-miR-344d-3p, mmu-miR-344e-3p, mmu-miR-346-3p, mmu-miR-3470a, mmu-miR-3470b, mmu-miR-3473c, mmu-miR-3473d, mmu-miR-34a-5p, mmu-miR-34b-5p, mmu-miR-351-5p, mmu-miR-362-3p, mmu-miR-362-5p, mmu-miR-370-3p, mmu-miR-375-3p, mmu-miR-377-3p, mmu-miR-381-3p, mmu-miR-383-5p, mmu-miR-3969, mmu-miR-3971, mmu-miR-410-3p,
mmu-miR-410-5p, mmu-miR-425-5p, mmu-miR-433-3p, mmu-miR-448-3p, mmu-miR-466a-3p, mmu-miR-466a-5p, mmu-miR-466b-3p, mmu-miR-466b-5p, mmu-miR-466c-3p, mmu-miR-466c-5p, mmu-miR-466d-3p, mmu-miR-466d-5p, mmu-miR-466e-3p, mmu-miR-466e-5p, mmu-miR-466f-3p, mmu-miR-466h-5p, mmu-miR-466i-3p, mmu-miR-466i-5p, mmu-miR-466j, mmu-miR-466k, mmu-miR-466l-5p, mmu-miR-466m-3p, mmu-miR-466m-5p, mmu-miR-466n-3p, mmu-miR-466n-5p,
mmu-miR-466o-3p, mmu-miR-466o-5p, mmu-miR-466p-3p, mmu-miR-466p-5p, mmu-miR-467f, mmu-miR-467g, mmu-miR-484, mmu-miR-494-3p, mmu-miR-495-3p, mmu-miR-499-5p, mmu-miR-503-5p, mmu-miR-5098, mmu-miR-5101, mmu-miR-511-3p, mmu-miR-5110, mmu-miR-5125, mmu-miR-5127, mmu-miR-5130, mmu-miR-5133, mmu-miR-5135, mmu-miR-532-3p, mmu-miR-539-3p, mmu-miR-541-5p, mmu-miR-544-3p, mmu-miR-546,
mmu-miR-574-5p, mmu-miR-590-3p, mmu-miR-592-5p, mmu-miR-615-5p, mmu-miR-653-5p, mmu-miR-664-3p, mmu-miR-665-3p, mmu-miR-666-3p, mmu-miR-667-3p, mmu-miR-669b-5p, mmu-miR-669i, mmu-miR-669j, mmu-miR-669m-3p, mmu-miR-669m-5p, mmu-miR-669n, mmu-miR-670-5p, mmu-miR-674-5p, mmu-miR-675-3p, mmu-miR-681, mmu-miR-690, mmu-miR-703, mmu-miR-706, mmu-miR-709, mmu-miR-712-5p, mmu-miR-713,
mmu-miR-717, mmu-miR-743a-3p, mmu-miR-743b-3p, mmu-miR-758-3p, mmu-miR-760-3p, mmu-miR-7a-5p, mmu-miR-7b-5p, mmu-miR-874-3p, mmu-miR-875-3p, mmu-miR-876-5p, mmu-miR-9-5p, mmu-miR-93-5p, mmu-miR-96-3p, mmu-miR-98-5p, mmu-miR-99b-5p
